SB-242717
Homo sapiens, DSigDB

Evidence: kinase inhibitor profiling, GSK panel

Targets (1):
- MAPK14 (mitogen-activated protein kinase 14): 8.51% of control activity at 1uM
